autosomal dominant hypocalcemia
Xenopus tropicalis, Alliance of Genome Resources disease annotations

A metal metabolism disorder characterized by autosomal dominant inheritance of variable degrees of hypocalcemia with normal to low levels of parathyroid hormone.

Identifier: DOID:0090109
Synonyms: HYPOC
Parent terms: is a autosomal dominant disease; is a metal metabolism disorder; is a Hypocalcemia
Child terms with annotated genes: autosomal dominant hypocalcemia 1 (1)
Evidence codes: IEA electronic annotation

Associated genes (4):
- amelx (amelogenin X-linked): marker via orthology, IEA based on Amelx (Rno)
- bglap (bone gamma-carboxyglutamate protein): marker via orthology, IEA based on Bglap (Rno)
- casr (calcium-sensing receptor): implicated via orthology, IEA based on CASR (Hsa)
- LOC116408818 (parathyroid hormone 4-like): marker via orthology, IEA based on Pth (Rno)
